Regulator: PBX2 (PBX homeobox 2)
Organism: Homo sapiens
Source: RegNetwork

Targets (26):
PF4, BAIAP2, ELP1, BLOC1S1, NUP62, HOXB8, ZDHHC7, VCP, EMX2, RPS6KC1, UBE2E1, COPS6, MEIS1, UGT2B17, FMO3, DCTN3, MTREX, SMYD3, HOXA9, PBX1, PKNOX1, CENPBD1P, CCDC88B, MCRS1, PBX2,
RPL4
